Organism: Bos taurus
Source: Gene Ontology annotations
Aspect: biological process
Evidence codes: IBA biological aspect of ancestor; IEA electronic annotation

Genes annotated directly (4):
- CD27 (CD27 molecule): involved in, IEA
- CD70 (CD70 molecule): involved in, IBA; IEA
- LCK (LCK proto-oncogene, Src family tyrosine kinase): involved in, IEA
- TRAF2 (TNF receptor associated factor 2): involved in, IEA

GO term: CD27 signaling pathway
The series of molecular signals initiated by the binding of the cell surface receptor CD27 to its physiological ligand CD70, and ending with the regulation of a downstream cellular process, e.g. transcription.
Identifier: GO:0160162
Parent terms: is a cell surface receptor signaling pathway
